Disease: retinitis pigmentosa 49
Species: Xenopus tropicalis
Database: Alliance of Genome Resources disease annotations
Description: A retinitis pigmentosa that has material basis in mutation in the CNGA1 gene on chromosome 4p12.
Identifier: DOID:0110377
Synonyms: CNGA1-RELATED RETINOPATHY; progressive retinal atrophy, CNGA1-related; progressive retinal atrophy, due to CNGA1; RP49
Parent terms: is a retinitis pigmentosa
Evidence codes: IEA electronic annotation

Associated genes (1):
- cnga1 (cyclic nucleotide gated channel alpha 1): implicated via orthology, IEA based on CNGA1 (Hsa), Cnga1 (Mmu)
